Organism: Homo sapiens
Source: Harmonizome dataset CORUM Protein Complexes
Set type: protein complex
Association: protein-protein complex associations from curated complexes
Measurement: association by literature curation

Genes (10):
- MED1 (mediator complex subunit 1)
- MED11 (mediator complex subunit 11)
- MED17 (mediator complex subunit 17)
- MED18 (mediator complex subunit 18)
- MED19 (mediator complex subunit 19)
- MED22 (mediator complex subunit 22)
- MED25 (mediator complex subunit 25)
- MED29 (mediator complex subunit 29)
- MED4 (mediator complex subunit 4)
- MED8 (mediator complex subunit 8)

Gene set: TRAP-SMCC mediator complex
Link: http://mips.helmholtz-muenchen.de/genre/proj/corum/complexdetails.html?id=867
